# protein targeting to peroxisome (GO:0006625)

Organism: Saccharomyces cerevisiae
Source: YeastEnrichr library GO Biological Process 2018
Set type: genes annotated to a Gene Ontology biological process

Genes (19):
PEX1, PEX5, GPD1, PEX22, PEX2, PEX8, PEX19, AFG1, PEX3, MDH2, PEX9, PEX18, DJP1, PEX25, PEX12, CAJ1, PEX21, PEX6, PEX10
